isoprenoid biosynthetic process
Candida parapsilosis CDC317, Gene Ontology annotations

The chemical reactions and pathways resulting in the formation of an isoprenoid compound, isoprene (2-methylbuta-1,3-diene) or compounds containing or derived from linked isoprene (3-methyl-2-butenylene) residues.

Identifier: GO:0008299
Synonyms: isoprenoid anabolism; isoprenoid biosynthesis; isoprenoid formation; isoprenoid synthesis
Parent terms: is a isoprenoid metabolic process; is a lipid biosynthetic process
Child terms with annotated genes: isopentenyl diphosphate biosynthetic process (2); terpenoid biosynthetic process (1)
Aspect: biological process
Evidence codes: IEA electronic annotation

Genes annotated directly: acts upstream of or within, IEA (7):
IDI1, ERG12, ERG13, BTS1, HMG1, CPAR2_803770, MVD

Further genes annotated to more specific terms (1):
- ERG7 (lanosterol synthase)
